Cell type: Proerythroblasts, Blood
Species: Mus musculus
Database: singleCellBase
Papers: Single-cell transcriptomics of 20 Mouse organs creates a Tabula Muris
Tissue: Blood

Markers, PMID 30283141 (5):
Hbb-b2, Hbb-bs, Mki67, Stmn1, Tfrc
